Relations of Homo sapiens MZT1 in curated interaction databases, through Pathway Commons

MZT1 interacts with APOB (IntAct/BioGRID) [PMID 26496610]; C21orf91 (IntAct/BioGRID) [PMID 26496610]; CCP110 (IntAct) [PMID 35709258]; CENPF (IntAct/BioGRID) [PMID 26496610]; CINP (IntAct/BioGRID) [PMID 32296183]; CYGB (IntAct/BioGRID) [PMID 32296183]; EXOSC7 (IntAct/BioGRID) [PMID 26496610]; FMR1 (IntAct/BioGRID) [PMID 26496610]; LGALS3BP (IntAct/BioGRID) [PMID 26496610]; LYSMD2 (IntAct/BioGRID) [PMID 26496610]; MAPK1 (IntAct/BioGRID) [PMID 31980649]; MRPS5 (IntAct/BioGRID) [PMID 26496610]; MTREX (IntAct/BioGRID) [PMID 26496610]; MZT2A (IntAct/BioGRID) [PMID 26496610, 28514442, 33961781]; MZT2B (IntAct/BioGRID) [PMID 26496610, 28514442, 33961781]; NEDD1 (IntAct/BioGRID) [PMID 26496610]; NME7 (IntAct/BioGRID) [PMID 26496610, 28514442, 33961781]; NT5C3A (IntAct/BioGRID) [PMID 26496610]; PCNT (IntAct/BioGRID) [PMID 28514442, 33961781]; RBBP6 (IntAct/BioGRID) [PMID 26496610]; REPS1 (IntAct/BioGRID) [PMID 23414517]; RGS19 (IntAct/BioGRID) [PMID 26496610]; SCAF11 (IntAct/BioGRID) [PMID 26496610]; SCAPER (IntAct/BioGRID) [PMID 26496610]; SRSF10 (IntAct/BioGRID) [PMID 26496610].
MZT1 interacts with SRSF7 (IntAct/BioGRID) [PMID 26496610]; TAF3 (IntAct/BioGRID) [PMID 26496610]; TBC1D7 (IntAct/BioGRID) [PMID 26496610]; TRIM72 (IntAct/BioGRID) [PMID 32296183]; TUBG1 (IntAct/BioGRID) [PMID 20360068, 23443559, 26496610, 28514442, 33961781]; TUBGCP2 (IntAct/BioGRID) [PMID 20360068, 23443559, 26496610, 28514442, 33961781]; TUBGCP3 (IntAct/BioGRID) [PMID 20360068, 23443559, 26496610, 28514442, 33961781]; TUBGCP4 (IntAct/BioGRID) [PMID 26496610, 28514442, 33961781]; TUBGCP5 (IntAct/BioGRID) [PMID 20360068, 26496610, 28514442, 33961781]; TUBGCP6 (IntAct/BioGRID) [PMID 26496610, 28514442, 33961781]; USP11 (IntAct/BioGRID) [PMID 26496610]; WWP1 (BioGRID) [PMID 35264565]; ZC3H13 (IntAct/BioGRID) [PMID 26496610]; ZC3H18 (IntAct/BioGRID) [PMID 26496610]; ZC3H3 (IntAct/BioGRID) [PMID 26496610].